Organism: Homo sapiens
Source: ChEA3 tissue library, heart
Content: genes co-expressed with the factor in samples of this tissue

Co-expressed genes (300):
RP11-727A23.1, ZBTB45P1, RP11-27I1.4, BPI, LA16C-306E5.2, FAM187A, MRPS31P4, STRIP1, DNAAF19, GS1-259H13.13, MS4A15, TSTD3P, FAM86FP, FAM86HP, SYNJ2BP-COX16, SMURF2P1, ERLEC1P1, RPS4XP16, RPS9P1, RNASE7, CD27, PFN1P6, TRGV3, PPIEL, VPS11,
ENO4, CTD-2666L21.1, YTHDF3, MIPEPP3, RP11-495P10.10, NUPR2, RP4-614O4.11, RP11-96L14.7, RP11-274B21.12, RP11-343C2.9, RP3-465N24.5, PSCA, RPSAP41, RAET1G, AC010547.9, TMED6, SUGT1P1, DEFB109D, RPS21P4, RP11-55J15.2, RASA4DP, RP11-475I24.9, AC213203.1, FAM91A3P, OR8T1P,
GLUD1P2, ZNF705A, CT62, ARMH1, AC007389.1, RP11-145E5.5, AC090958.5, AGAP10P, CSNK2A3, INHCAP, ATE1OSP, PCED1B, CH17-478G19.2, PFN1P3, GOLGA8M, KRT13, RP11-403I13.4, RP11-23J9.6, C20orf204, DMBT1, WEE2, ZCCHC18, HCAR3, RP11-369J21.13, RP11-50E11.2,
ALDH3B2, AC010642.2, KRT6A, UGT1A6, HNRNPCP2, CFAP99, KRTAP5-2, LA16C-60H5.7, PKD1L3, ERICH6, HCG22, TPBGL, RP11-211N8.3, BMS1P21, ACMSD, RP11-73B2.6, AC144568.4, OR2A1, MT1DP, RBBP4P2, XX-FW81066F1.2, CCDC192, FAM25A, RP11-17M15.2, RP11-382B18.5,
RP11-274B21.13, SPDYE18, RP11-885B4.2, DEFB109B, BMS1P22, ZBTB32, TP53TG3, AC016582.2, TRIM26BP, ENPP7P4, CTD-2547E10.6, LY6D, C10orf143, LRRC37A11P, CTD-2285G11.1, AC005779.2, EEF1DP2, RP11-403P17.5, PPP1R2P1, CH17-385C13.2, F11, PDE4DIPP4, RP3-511B24.5, H2BP1, RAB44,
DPYS, SCGB1A1, RNF186, RP11-204M4.2, RNASE3, AC018804.6, TEX21P, SAA2-SAA4, ESRRAP2, RP11-346J10.2, OR5BK1P, NUS1P2, ULK4P2, FAM238A, RP11-84A14.6, C3orf80, XXBAC-BPG181B23.6, SAA4, KDM8, ATP2C2, TMEM61, RPL23AP87, AC000095.12, KRT6C, SFTA3,
HSFY2, OR6U2P, RP11-611O2.3, PFN1P4, AP002884.2, DRC11L, C3orf85, IL36RN, SIGLEC22P, SNX18P26, TMEM238L, RP11-69H7.2, HCG27, CCDC196, CDIPTOSP, AP005242.1, PARP4P3, RP11-108M9.5, KRT4, CTD-2313N18.7, NOL12, PIGBOS1, RP11-1036E20.7, RP11-795F19.5, RP5-937E21.8,
RP11-353N4.5, BMS1P3, PLGLB2, RP11-343C2.7, RP11-848P1.9, AC027682.1, CALHM6, TAT, SRD5A2, C4BPA, RP11-262H14.11, ACSM5P1, TP53TG3D, CCDC179, PRSS21, HLA-J, AC018735.1, FBXW10B, AGAP13P, MKRN3, ULK4P1, FAM25BP, FAM3D, RP11-690I21.3, CTC-295J13.3,
RP11-141C7.5, NUP210P3, RP1, RP11-553K23.2, RP11-131M6.1, SLC25A24P1, PTCHD3P1, NBEAP3, ACSM4, ST3GAL1P1, HMGB1P35, MUC5B, RP11-551L14.8, RP11-123K3.4, SEPTIN14P19, DFFBP1, CH17-13I23.3, MISFA, DPPA2P4, UBXN8, SPTLC1P1, SMIM2, H3P4, RP11-213G2.1, PRSS51,
BP-2171C21.2, RP11-15B24.3, KCNE2, KRT6B, CYP4F2, RP11-456N14.6, RP11-1221G12.2, SCEL, HNRNPA1P7, TMEM191A, IGKJ2, PPP1R42, RP11-403I13.9, AC009120.3, FTCDNL1, RP11-402G3.5, NR2E3, MGAM2, FAM187B2P, LRCOL1, PPP1R2P10, GPR79P, LINC00674, ACKR5, TRGV2,
OFD1P6Y, TRGV1, OR4N2, RIOX1, PDZK1P1, LYPD8, RP11-506K19.1, LGALS17A, OR52H2P, STPG4, RP11-392E22.5, RPL23AP53, PGBD4P3, AC108938.5, GCSHP3, RP11-407P15.1, CICP16, TMEM191B, ANKRD20A11P, GJA9, UGT2B10, MUC22, RP11-119D9.4, ULK4P3, RP1-302G2.5,
MANEAL, MRPL35P3, RPL23AP34, BMS1P12, CDR1, GLUD1P3, CYP2G1P, EEF1DP7, ZNF705EP, RP11-206L10.8, OR2A42, CEP164P1, AC130709.1, KRT5, ANKRD20A7P, AC243587.1, HMGN2P5, PTP4A1P6, ALDH3A1, RP3-369A17.2, LMO7DN, CYP4A26P, KRT8P47, ALG1L2, UGT2B7

Transcription factor: ALX3 (ALX homeobox 3)
